Organism: Danio rerio
Source: Gene Ontology annotations
Aspect: cellular component
Evidence codes: IBA biological aspect of ancestor; IEA electronic annotation

Genes annotated directly (2):
- trmt6: part of, IEA
- trmt61b: part of, IEA; IBA

GO term: tRNA (m1A) methyltransferase complex
A protein complex involved in the catalysis of the formation of the modified nucleotide 1-methyladenosine (m1A) in tRNA. In yeast, it is a heterotetramer of two subunits, Gcd10p and Gcd14p, while in bacteria and archaea it is a homotetramer.
Identifier: GO:0031515
Parent terms: is a tRNA methyltransferase complex
